Organism: Homo sapiens
Source: ChEA3 tissue library, adipose
Content: genes co-expressed with the factor in samples of this tissue

Co-expressed genes (300):
JAML, CXCR1, HSH2D, S100A8, CSF3R, HAL, CMTM2, SERPINA1, SELL, ADGRE3, PROK2, CXCR2, TAGAP, RGS18, MNDA, SELPLG, SIGLEC5, CD300LF, VNN2, FPR1, GAPT, CEACAM4, MYO1F, FRAT2, TMEM71,
GLT1D1, CCR2, RIPOR2, TSPAN16, CLEC7A, GPSM3, ARHGAP9, APOBEC3A, PADI2, TNFRSF10C, APOBR, PTPRC, CASP5, EVI2B, WAS, LST1, C11orf21, MXD1, HBB, FCGR3B, RASSF5, PRKCB, FCRL3, LTB, NCF1B,
S100A9, C19orf38, CFP, CLEC17A, LYN, NCF2, BIN2, SORL1, SEMA4D, CSF2RBP1, PSTPIP1, RASGRP4, MS4A1, LILRA1, CLEC1B, ADAM8, LPAR2, FYB1, CXCR2P1, CTB-133G6.1, CYTIP, ITGAL, CD300E, CCR6, DEF6,
ADGRG3, HCK, FCN1, TIGD3, SNX20, RASSF2, IL18RAP, CLEC4E, DPEP2, SLAMF6, ALOX5, NFAM1, JAK3, ARHGAP30, AC079325.6, OLIG1, CX3CR1, IFIT1B, CXCR4, CABP5, REM2, HSPE1P18, DENND1C, LAT2, CSF2RB,
AQP9, FCRL1, FUT7, HCLS1, CORO1A, LY6G6F, PRF1, MAP3K7CL, VSTM1, ATG16L2, ITGB7, PIK3CD, P2RY13, RP11-321E2.5, BTLA, SMAP2, TMC8, ARHGAP25, S100Z, IKZF1, PLAC8, SH2D1B, TCL1A, PTAFR, CD37,
IL2RG, FAM30C, NLRP9P1, MS4A3, LIMD2, ERMN, NCF4, CD48, CLEC12B, GCA, KLRB1, ZAP70, NME8, LIPN, TRGC1, TUBB1, ICAM3, CASP8, TRBJ1-6, NAPSB, IL7R, CCR3, CASP1, DOK3, KIF21B,
CD247, GATA1, TLR8, RESF1, P2RY10, LCP2, CD5, RNF149, LCK, TRBC1, EOMES, IPCEF1, P2RY8, S100A12, CD79A, PARP8, GPR171, KLRF1, PF4, CTSW, SLC25A37, PADI4, RGS2, CD19, ALOX5AP,
TRAV8-6, PIM2, CLEC4D, LILRB3, ENKUR, CD2, GPR174, ACRBP, CD53, TRBC2, NLRC3, RAC2, LILRA2, NCF1, ARRB2, GPR27, TRAF3IP3, KCNH7, IL2RB, GNLY, TTC24, NCR1, RGS14, NUP210, FBXO7,
EVI2A, MYBL1, TRBJ1-5, LRRK2, LY75, TRAV8-2, AQP10, TBX21, AOAH, SAMD3, CDC42SE2, TRBJ1-3, ASGR2, CMTM5, GBP5, HSPA6, PHOSPHO1, HBA2, P2RX5, CD79B, MSL3, NCR3, RCSD1, CNBD1, PSD4,
TRAV17, S1PR5, TRBV18, TRDV2, TRAV23DV6, TIPE2, FFAR2, MGAM, RP11-327P2.7, FGR, GZMB, NCF1C, TRAT1, GMFG, FOLR3, TRBV7-2, CDA, CASP1P2, FCRL6, PATL2, TRBV23-1, KLRK1, PLXNC1, MYO1G, ITGAX,
TRAV1-2, SIRPG, KRT23, DPEP3, PLCB2, NOD2, GIMAP2, SH2D1A, KLRC4-KLRK1, PGLYRP1, WIPF1, HRH2, CLEC4A, RASAL3, TRGC2, CYTH4, S100P, CLEC2D, ANKRD34B, RP11-704M14.2, TRBJ1-4, GZMK, PRAM1, CD22, TRAV9-2,
TRBV30, TRAV14DV4, ALAS2, CD244, TRBV20-1, TRBV19, BCL11B, TLR6, IRAG2, MTCO3P5, TLR1, TRAV8-3, ADGRE1, FAM30B, TXK, CD3D, TRBV2, LILRB2, RNASET2, IL6R, GCSAM, FGL2, SIGLEC10, RASGRP2, LYZ

Transcription factor: NFE2 (nuclear factor, erythroid 2)
